Organism: Arabidopsis thaliana
Source: miEAA, miRBase Seed family mature

microRNAs (1):
- ath-miR5636

microRNA set: GUAGUUG
